Gene set: Spinal fusion
Species: Homo sapiens
Database: Enrichr library DisGeNET
Set type: genes associated with a disease
Resource: https://www.disgenet.org

Genes (30):
PTCH2, MYH3, ROR2, NSD2, FGFRL1, CHRNG, SIX6, GPC4, GDF5, HGD, GPC3, PTCH1, CHRND, GDF6, FKRP, PAX1, SUFU, CPLX1, LETM1, NOTCH3, ANKRD11, CHRNA1, TBX6, FLNB, CTBP1,
SMAD4, SOX2, SOX5, PUF60, POMC
